# Arterial endothelial cell, Lung

Organism: Homo sapiens
Source: CellMarker 2.0
Tissue: Lung
Condition: normal

Marker genes (1):
- HEY1 (hes related family bHLH transcription factor with YRPW motif 1): experiment (PMID 35213222)

Cell Ontology: CL:1000413
Papers: Identification of kidney injury released circulating osteopontin as causal agent of respiratory failure. Science advances 2022 (PMID 35213222)
